tachykinin receptor activity (GO:0004995)
Homo sapiens, miEAA, GO Annotations indirect mature

microRNAs (63):
- hsa-miR-3662
- hsa-miR-3916
- hsa-miR-4728-5p
- hsa-miR-3125
- hsa-miR-3149
- hsa-miR-30d-3p
- hsa-miR-6734-5p
- hsa-miR-297
- hsa-miR-593-3p
- hsa-miR-6742-3p
- hsa-miR-335-3p
- hsa-miR-3175
- hsa-miR-4293
- hsa-miR-1178-5p
- hsa-miR-5011-5p
- hsa-miR-3116
- hsa-miR-675-3p
- hsa-miR-4793-3p
- hsa-miR-4711-3p
- hsa-miR-4276
- hsa-miR-3924
- hsa-miR-423-5p
- hsa-miR-4722-3p
- hsa-miR-6731-5p
- hsa-miR-7703
- hsa-miR-6818-3p
- hsa-miR-1976
- hsa-miR-511-3p
- hsa-miR-6844
- hsa-miR-335-5p
- hsa-miR-4753-3p
- hsa-miR-578
- hsa-miR-8085
- hsa-miR-30a-3p
- hsa-miR-570-3p
- hsa-miR-4252
- hsa-miR-6895-3p
- hsa-miR-1252-3p
- hsa-miR-130b-5p
- hsa-miR-6738-5p
- hsa-miR-1283
- hsa-miR-3925-5p
- hsa-miR-3184-5p
- hsa-miR-5194
- hsa-miR-4698
- hsa-miR-30e-3p
- hsa-miR-6727-3p
- hsa-miR-567
- hsa-miR-574-5p
- hsa-miR-661
- hsa-miR-6823-5p
- hsa-miR-6747-3p
- hsa-miR-1914-3p
- hsa-miR-6867-5p
- hsa-miR-4528
- hsa-miR-526b-5p
- hsa-miR-483-3p
- hsa-miR-1227-3p
- hsa-miR-5007-3p
- hsa-miR-6859-5p
- hsa-miR-1277-5p
- hsa-miR-190a-3p
- hsa-miR-5190
